Organism: Mus musculus
Source: Alliance of Genome Resources disease annotations
Evidence codes: IEA electronic annotation

Associated genes (1):
- Otulin (OTU deubiquitinase with linear linkage specificity): implicated via orthology, IEA based on OTULIN (Hsa)

Disease: autosomal recessive autoinflammation, panniculitis, and dermatosis syndrome
An autoinflammation, panniculitis, and dermatosis syndrome characterized by neonatal onset of recurrent fever, erythematous rash with painful nodules, painful joints, and lipodystrophy and has material basis in homozygous or compound heterozygous loss-of-function mutation in the OTULIN gene on chromosome 5p15.
Identifier: DOID:0080163
Synonyms: AIPDS; AIPDSB; infantile-onset periodic fever-panniculitis-dermatosis syndrome; ORAS; OTULIN-autoinflammatory syndrome; OTULIN-related autoinflammatory syndrome
Parent terms: is a autosomal recessive disease; is a autoinflammation, panniculitis, and dermatosis syndrome; is a Hereditary Autoinflammatory Diseases
